# MHC class II receptor activity

Organism: Homo sapiens
Source: miEAA, miRPathDB GO Molecular function mature

microRNAs (1):
hsa-miR-3928-3p
